dental pulp
Mus musculus, Alliance of Genome Resources curated wild-type expression

Identifier: EMAPA:35274
Parent terms: part of tooth
Child terms with annotated genes: incisor dental pulp (19); molar dental pulp (47)
Aspect: anatomical structure

Genes expressed here (52):
- Arnt (aryl hydrocarbon receptor nuclear translocator): (TS27, RNA in situ) PMID:12502753
- Bgn (biglycan): (TS26, immunohistochemistry) PMID:28824450; (TS27, immunohistochemistry) PMID:22355375
- Bmp2 (bone morphogenetic protein 2): (TS27, RNA in situ) PMID:18424784; (TS27, RNA in situ) PMID:17352693; 1 more
- Bmpr1b (bone morphogenetic protein receptor, type 1B): (TS26, immunohistochemistry) PMID:16432712
- Btrc (beta-transducin repeat containing protein): (TS27, RNA in situ) PMID:15721142
- Ccn2 (cellular communication network factor 2): (TS27, immunohistochemistry) PMID:28825193
- Cd163 (CD163 antigen): (TS26, immunohistochemistry) PMID:35338195
- Cd68 (CD68 antigen): (TS26, immunohistochemistry) PMID:35338195
- Ceacam1 (CEA cell adhesion molecule 1): (TS27, RNA in situ) PMID:2133556
- Cldn10 (claudin 10): (TS27, RNA in situ) PMID:17075866
- Col12a1 (collagen, type XII, alpha 1): (TS26, immunohistochemistry) PMID:28824450
- Col14a1 (collagen, type XIV, alpha 1): (TS26, immunohistochemistry) PMID:28824450
- Col1a1 (collagen, type I, alpha 1): (TS28, RNA in situ) PMID:1879336
- Col1a2 (collagen, type I, alpha 2): (TS28, RNA in situ) PMID:1879336
- Col3a1 (collagen, type III, alpha 1): (TS28, RNA in situ) PMID:1879336
- Creb3l1 (cAMP responsive element binding protein 3-like 1): (TS26, RNA in situ) PMID:39384739; (TS27, RNA in situ) PMID:39384739
- Ctnnb1 (catenin beta 1): (TS26, immunohistochemistry) PMID:9615388
- Dact3 (dishevelled-binding antagonist of beta-catenin 3): (TS28, RNA in situ) PMID:20170752
- Dcn (decorin): (TS26, immunohistochemistry) PMID:28824450
- Dkk1 (dickkopf WNT signaling pathway inhibitor 1): (TS27, RNA in situ) PMID:15759274
- Dmp1 (dentin matrix protein 1): (TS27, immunohistochemistry) PMID:19001636; (TS27, knock-in reporter) PMID:14514755; 1 more
- Dspp (dentin sialophosphoprotein): (TS28, immunohistochemistry) PMID:28892649; (TS27, RNA in situ) PMID:19783797; 2 more
- Eif3i (eukaryotic translation initiation factor 3, subunit I): (TS28, immunohistochemistry) PMID:22260994
- Fgf4 (fibroblast growth factor 4): (TS27, immunohistochemistry) PMID:28806497
- Flrt3 (fibronectin leucine rich transmembrane protein 3): (TS27, RNA in situ) PMID:19635589
- Fmod (fibromodulin): (TS28, immunohistochemistry) PMID:22355375; (TS26, immunohistochemistry) PMID:28824450
- Homer1 (homer scaffolding protein 1): (TS28, immunohistochemistry) PMID:32070057; (TS27, immunohistochemistry) PMID:32070057
- Homer2 (homer scaffolding protein 2): (TS28, immunohistochemistry) PMID:32070057; (TS27, immunohistochemistry) PMID:32070057
- Homer3 (homer scaffolding protein 3): (TS28, immunohistochemistry) PMID:32070057; (TS27, immunohistochemistry) PMID:32070057
- Hspa5 (heat shock protein family A (Hsp70) member 5): (TS28, immunohistochemistry) PMID:22527697
- Inhba (inhibin beta-A): (TS28, RNA in situ) PMID:19587158
- Itm2a (integral membrane protein 2A): (TS27, RNA in situ) PMID:25079563
- Klf10 (Kruppel-like transcription factor 10): (TS26, immunohistochemistry) PMID:26310138
- Mapk1 (mitogen-activated protein kinase 1): (TS27, immunohistochemistry) PMID:28825193
- Mapk3 (mitogen-activated protein kinase 3): (TS27, immunohistochemistry) PMID:28825193
- Mmp2 (matrix metallopeptidase 2): (TS27, RNA in situ) PMID:1471951
- Nfkbia (nuclear factor of kappa light polypeptide gene enhancer in B cells inhibitor, alpha): (TS27, RNA in situ) PMID:23239958
- Pde11a (phosphodiesterase 11A): (TS28, immunohistochemistry) PMID:33127481
- Phex (phosphate regulating endopeptidase homolog, X-linked): (TS26, RNA in situ) PMID:9524191
- Postn (periostin, osteoblast specific factor): (TS28, immunohistochemistry) PMID:15042709
- Ptn (pleiotrophin): (TS28, immunohistochemistry) PMID:22382872
- Runx3 (runt related transcription factor 3): (TS28, RNA in situ) PMID:17352693; (TS27, RNA in situ) PMID:17352693
- Sack1h (scaffolding CK1 anchoring protein H): (TS27, immunohistochemistry) PMID:29676651
- Smad2 (SMAD family member 2): (TS27, immunohistochemistry) PMID:28825193
- Smad3 (SMAD family member 3): (TS27, immunohistochemistry) PMID:28825193
- Sp7 (Sp7 transcription factor 7): (TS28, RNA in situ) PMID:19783797; (TS28, RNA in situ) PMID:17352693; 2 more
- Sulf1 (sulfatase 1): (TS28, RNA in situ) PMID:22351753
- Sulf2 (sulfatase 2): (TS28, RNA in situ) PMID:22351753
- Tgfb1 (transforming growth factor, beta 1): (TS27, immunohistochemistry) PMID:28825193
- Tmsb10 (thymosin beta 10): (TS27, RNA in situ) PMID:24623079; (TS28, RNA in situ) PMID:24623079
- Tmsb4x (thymosin, beta 4, X chromosome): (TS28, immunohistochemistry) PMID:22344518; (TS27, immunohistochemistry) PMID:22344518
- Vdr (vitamin D (1,25-dihydroxyvitamin D3) receptor): (TS28, RNA in situ) PMID:42261672

Further genes annotated to more specific terms (41):
- Mdk (midkine)
- Map1lc3a (microtubule-associated protein 1 light chain 3 alpha)
- Tuft1 (tuftelin 1)
- Pecam1 (platelet/endothelial cell adhesion molecule 1)
- Evc2 (EvC ciliary complex subunit 2)
- Sox2 (SRY (sex determining region Y)-box 2)
- Numb (NUMB endocytic adaptor protein)
- Zeb1 (zinc finger E-box binding homeobox 1)
- Vcan (versican)
- Il11ra1 (interleukin 11 receptor subunit alpha 1)
- Pcna (proliferating cell nuclear antigen)
- Rb1 (RB transcriptional corepressor 1)
- Sdc1 (syndecan 1)
- Csf3 (colony stimulating factor 3 (granulocyte))
- Adgre1 (adhesion G protein-coupled receptor E1)
- Ppp3cb (protein phosphatase 3, catalytic subunit, beta isoform)
- Id3 (inhibitor of DNA binding 3)
- Gtf2ird2 (GTF2I repeat domain containing 2)
- Sema3a (sema domain, immunoglobulin domain (Ig), short basic domain, secreted, (semaphorin) 3A)
- Alpl (alkaline phosphatase, liver/bone/kidney)
- Hspg2 (perlecan (heparan sulfate proteoglycan 2))
- Spp1 (secreted phosphoprotein 1)
- Becn1 (beclin 1, autophagy related)
- Ly6c1 (lymphocyte antigen 6 family member C1)
- Gtf2i (general transcription factor II I)
- Csf1 (colony stimulating factor 1 (macrophage))
- Ptch1 (patched 1)
- Omd (osteomodulin)
- Runx2 (runt related transcription factor 2)
- Cpne7 (copine VII)
- Phospho1 (phosphatase, orphan 1)
- Fhl2 (four and a half LIM domains 2)
- Axin2 (axin 2)
- Csf2 (colony stimulating factor 2 (granulocyte-macrophage))
- Gtf2ird1 (general transcription factor II I repeat domain-containing 1)
- Bsg (basigin)
- Ppp3r1 (protein phosphatase 3, regulatory subunit B, alpha isoform (calcineurin B, type I))
- Ano1 (anoctamin 1, calcium activated chloride channel)
- Lin28a (lin-28 homolog A)
- Notch1 (notch 1)
- Casp7 (caspase 7)
